Organism: Homo sapiens
Source: MSigDB 2026.2.Hs, Human Phenotype Ontology

Members (202):
ACADVL, ADAMTS3, ADCY10, ALDOB, ALG12, ALPL, ANKH, AP1S3, AP2S1, APC2, ARVCF, ATP1A1, ATP6V1B1, BAZ1B, BCL2, BCL6, BRCA2, BSND, BTK, BTNL2, BUD23, CA2, CACNA1C, CACNA1S, CAMKMT,
CASR, CAV1, CCBE1, CCDC134, CCND1, CDC73, CDKN1B, CDKN1C, CDKN2B, CHD7, CLCN7, CLCNKA, CLCNKB, CLDN10, CLDN16, CLDN19, CLIP2, CMPK2, CNNM2, COMT, CRELD1, CSF1R, CTNS, CTR9, CYP24A1,
CYP27B1, CYP2R1, CYP3A4, DBH, DGCR2, DGCR6, DGCR8, DIS3L2, DLST, DNAJC30, DNMT3A, EGF, EIF4H, ELN, EPAS1, ESS2, FAM111A, FARSB, FAT4, FBXO22, FGF23, FH, FKBP6, FOCAD, FOXP3,
FXYD2, GABRA3, GALNT3, GATA3, GCM2, GEMIN4, GNA11, GNAS, GNAS-AS1, GNB2, GP1BB, GPC3, GTF2I, GTF2IRD1, GTF2IRD2, H19, HADHA, HADHB, HIRA, HLA-DQA1, HLA-DQB1, HLA-DRB1, IFT122, IL36RN, IVD,
JAM2, JMJD1C, KCNJ1, KCNJ10, KCNJ18, KDM6B, KIF1B, KL, LDHA, LIMK1, LPIN1, LRP6, MARK2, MAX, MDH2, MEN1, METTL27, MIR140, MLXIPL, MT-CO1, MT-CO3, MYORG, NAA60, NCF1, NF1,
NOTCH3, NSD1, OBSCN, ORAI1, OSTM1, PCBD1, PDGFB, PDGFRB, PHEX, PIGT, PIK3C2A, PLEKHM1, PLVAP, POLRMT, POU6F2, PPM1B, PPP2R5C, PREPL, PTH, PTH1R, REST, RET, RFC2, RFX7, RMRP,
RRAGD, RREB1, RYR1, SAMD9, SARS2, SDHA, SDHAF2, SDHB, SDHC, SDHD, SEC24C, SLC12A1, SLC12A3, SLC13A1, SLC20A2, SLC25A11, SLC30A10, SLC34A1, SLC34A2, SLC34A3, SLC39A14, SLC39A8, SLC3A1, SLC4A1, SLC5A1,
SNX10, STX16, STX1A, TBCE, TBL2, TBX1, TCIRG1, TIAM1, TMEM127, TMEM270, TMEM38B, TNFRSF11A, TNFSF11, TRIM28, TRIO, TRIP13, TRPM6, TRPS1, UBR1, UFD1, USP53, VDR, VHL, VPS37D, WT1,
XPR1, ZFX

Set: HP_ABNORMAL_CIRCULATING_INORGANIC_DIVALENT_CATION_CONCENTRATION
Abnormal circulating inorganic divalent cation concentration. An abnormality of divalent inorganic cation homeostasis. [https://orcid.org/0000-0002-0736-9199]
Exact source: HP:0010927
